# laryngeal cartilage

Organism: Homo sapiens
Source: Harmonizome dataset TISSUES Text-mining Tissue Protein Expression Evidence Scores
Set type: tissue
Association: protein-tissue associations from automated text-mining of biomedical literature
Measurement: association by text-mining

The nine cartilages of the larynx, including the cricoid, thyroid and epiglottic, and two each of arytenoid, corniculate and cuneiform. (BRENDA Tissue and Enzyme Source Ontology, BTO_0003660)

Genes (55):
- NOTCH1 (notch receptor 1)
- SERPINB3 (serpin family B member 3)
- PDPN (podoplanin)
- CHSY3 (chondroitin sulfate synthase 3)
- BATF2 (basic leucine zipper ATF-like transcription factor 2)
- ACAN (aggrecan)
- NCOA1 (nuclear receptor coactivator 1)
- MAPK1IP1L (mitogen-activated protein kinase 1 interacting protein 1 like)
- CHPF (chondroitin polymerizing factor)
- GALNT3 (polypeptide N-acetylgalactosaminyltransferase 3)
- PGRMC1 (progesterone receptor membrane component 1)
- STC2 (stanniocalcin 2)
- OR10R2 (olfactory receptor family 10 subfamily R member 2)
- OR10K1 (olfactory receptor family 10 subfamily K member 1)
- DCN (decorin)
- HOXA3 (homeobox A3)
- GDF6 (growth differentiation factor 6)
- OR10K2 (olfactory receptor family 10 subfamily K member 2)
- GSTT4 (glutathione S-transferase theta 4)
- GALNS (galactosamine (N-acetyl)-6-sulfatase)
- GSTT1 (glutathione S-transferase theta 1)
- HOXA2 (homeobox A2)
- CHST3 (carbohydrate sulfotransferase 3)
- ROS1 (ROS proto-oncogene 1, receptor tyrosine kinase)
- SEMG1 (semenogelin 1)
- P4HTM (prolyl 4-hydroxylase, transmembrane)
- BGN (biglycan)
- DSE (dermatan sulfate epimerase)
- TG (thyroglobulin)
- SMUG1 (single-strand-selective monofunctional uracil-DNA glycosylase 1)
- ZNF135 (zinc finger protein 135)
- EMP1 (epithelial membrane protein 1)
- B4GALT5 (beta-1,4-galactosyltransferase 5)
- STAB2 (stabilin 2)
- BCAN (brevican)
- CYP11B1 (cytochrome P450 family 11 subfamily B member 1)
- EVPL (envoplakin)
- MMP25 (matrix metallopeptidase 25)
- STC1 (stanniocalcin 1)
- KL (klotho)
- GDF5 (growth differentiation factor 5)
- DCT (dopachrome tautomerase)
- PRRC2A (proline rich coiled-coil 2A)
- TBX1 (T-box transcription factor 1)
- VCAN (versican)
- FGF23 (fibroblast growth factor 23)
- MMP8 (matrix metallopeptidase 8)
- COL18A1 (collagen type XVIII alpha 1 chain)
- S100B (S100 calcium binding protein B)
- POMC (proopiomelanocortin)
- GRB2 (growth factor receptor bound protein 2)
- TGFB3 (transforming growth factor beta 3)
- KRT5 (keratin 5)
- BMP7 (bone morphogenetic protein 7)
- LGALS3 (galectin 3)
